Organism: Homo sapiens
Source: miEAA, GO Annotations indirect mature

microRNAs (91):
hsa-miR-552-3p, hsa-miR-4492, hsa-miR-548ax, hsa-miR-6718-5p, hsa-miR-3177-5p, hsa-miR-6499-3p, hsa-miR-15b-5p, hsa-miR-3186-3p, hsa-miR-4704-3p, hsa-miR-6773-3p, hsa-miR-455-3p, hsa-miR-6842-5p, hsa-miR-3151-3p, hsa-miR-4294, hsa-miR-603, hsa-miR-4530, hsa-miR-6752-5p, hsa-miR-125a-3p, hsa-miR-1233-3p, hsa-miR-329-3p, hsa-miR-6503-5p, hsa-miR-6777-3p, hsa-miR-6838-5p, hsa-miR-150-5p, hsa-miR-504-3p,
hsa-miR-4774-3p, hsa-miR-510-5p, hsa-miR-5698, hsa-miR-5700, hsa-miR-5694, hsa-miR-3620-5p, hsa-miR-548ah-3p, hsa-miR-548ae-3p, hsa-miR-548am-3p, hsa-miR-539-5p, hsa-miR-548aq-3p, hsa-miR-6829-5p, hsa-miR-15a-5p, hsa-miR-18a-3p, hsa-miR-580-3p, hsa-miR-195-5p, hsa-miR-16-5p, hsa-miR-5582-3p, hsa-miR-1910-5p, hsa-miR-939-3p, hsa-miR-6753-3p, hsa-miR-1245b-3p, hsa-miR-3135b, hsa-miR-214-5p, hsa-miR-7107-3p,
hsa-miR-4656, hsa-miR-7110-5p, hsa-miR-5001-5p, hsa-miR-4498, hsa-miR-4527, hsa-miR-4713-5p, hsa-miR-186-5p, hsa-miR-143-5p, hsa-miR-7851-3p, hsa-miR-497-5p, hsa-miR-216b-3p, hsa-miR-6750-3p, hsa-miR-3941, hsa-miR-8066, hsa-miR-1225-3p, hsa-miR-1587, hsa-miR-4741, hsa-miR-634, hsa-miR-4639-3p, hsa-miR-4430, hsa-miR-548aj-3p, hsa-miR-3652, hsa-miR-4787-5p, hsa-miR-383-5p, hsa-miR-3192-3p,
hsa-miR-5585-5p, hsa-miR-762, hsa-miR-378g, hsa-miR-548x-3p, hsa-miR-3135a, hsa-miR-103b, hsa-miR-424-5p, hsa-miR-30c-5p, hsa-miR-4675, hsa-miR-8485, hsa-miR-362-3p, hsa-miR-203b-5p, hsa-miR-548j-3p, hsa-miR-532-3p, hsa-miR-548ao-5p, hsa-miR-2116-3p

microRNA set: response to fibroblast growth factor (GO:0071774)
